SC-50347 (PIAS4)
Homo sapiens, Harmonizome dataset NURSA Protein Complexes

Set type: protein complex
Association: protein-protein complex associations by identification of protein in complex recovered using IP-MS
Measurement: protein complex by immuno-precipitation followed by mass spectrometry

Genes (294):
ACAT1, ACOT7, ACTB, ACTC1, ACTL6A, ACTR2, ACTR3, ADK, AHCY, AHNAK, AHNAK2, AKR1A1, AKR1C3, ALDOA, ALYREF, ANP32B, ANP32CP, ANP32E, ANXA1, ANXA11, ANXA2, ANXA3, ANXA4, ANXA5, ANXA7,
APEX1, API5, ARID2, ARPC1B, ARPC2, ATP5F1A, ATP5F1B, ATP5F1C, BLVRA, BUB3, BYSL, C4A, C4B, CAB39L, CAPG, CAPZA1, CBR1, CDC16, CDC37, CLIC1, CLTC, CLTCL1, COLGALT1, CORO1C, CPSF6,
CSNK2A1, CSTA, CSTF1, CYB5R3, DARS1, DAZAP1, DCD, DDB1, DDOST, DDX17, DDX21, DDX39A, DDX5, DHX15, DHX9, DIDO1, DKC1, DNAJB1, DNAJB11, DOP1B, DSG1, DSP, DTX3L, DYNC1H1, ECH1,
EEF1A1, EEF1B2, EEF1D, EEF1G, EIF2S1, EIF2S2, EIF4A1, EIF4A3, ELAVL1, ENO1, ENO2, EP400, EPRS1, EXOSC10, EXOSC2, EXOSC6, EXOSC7, EXOSC9, FASN, FH, FIP1L1, FLNA, FLNB, FLNC, GAPDH,
GATAD2B, GDI2, GIPC1, GLRX3, GNAI2, GNPDA2, GOT2, GTF2I, GTF3C2, GTF3C3, H1-10, H1-3, H2AC8, H2BC10, HCCS, HCFC1, HDAC1, HDGF, HIBADH, HMGB2, HNRNPA1, HNRNPA2B1, HNRNPA3, HNRNPAB, HNRNPC,
HNRNPD, HNRNPDL, HNRNPK, HNRNPM, HNRNPR, HNRNPU, HNRNPUL1, HP1BP3, HSD17B4, HSP90AA1, HSP90AB1, HSP90B1, HSPA1A, HSPA1B, HSPA1L, HSPA5, HSPA8, HSPA9, HSPB1, IDH3A, ILF2, IQGAP1, JUP, KARS1, KCTD9,
KIFC1, LASP1, LDHA, LDHB, LMNA, LOC729317, LYZ, MAP1B, MAPRE1, MARS1, MATR3, MDC1, MDH1, MDH2, MKI67, MORF4L2, MVP, NACA, NCOR1, NDRG1, NDUFA10, NHERF2, NIT2, NPM1, NUDC,
NUMA1, NUP43, OLA1, OTUB1, PAICS, PCBP1, PCBP2, PCNA, PDHA1, PDHB, PDIA6, PDLIM1, PDXK, PGD, PGK1, PIAS4, PKM, PLEC, PLOD2, POLDIP2, POLR1G, PPA1, PPP1CA, PPP1CB, PPP2CA,
PRDX1, PRKACA, PRKCSH, PRKDC, PRMT1, PSME1, PUF60, PYCR1, PYCR2, RAB10, RACGAP1, RACK1, RANBP2, RARS1, RBBP4, RBM15, RBM25, RBM39, RFC2, RFX5, RIF1, RNH1, RPL11, RPL21, RPL22,
RPL35, RPL7A, RPLP0, RPRD1B, RPS27A, RPS3, RPSA, RTN4, S100A9, SARNP, SCAF4, SEC16A, SEPTIN10, SEPTIN11, SEPTIN2, SEPTIN7, SERPINB13, SET, SF3B2, SF3B3, SF3B4, SFXN1, SFXN3, SLC25A5, SLC25A6,
SMARCA5, SMARCB1, SMARCC1, SMARCC2, SP1, SPTAN1, SPTBN1, SRM, SRP14, SSB, STOML2, TAF9, TALDO1, TARDBP, TBL1XR1, TBL3, TLN1, TOP1, TOP2A, TOP2B, TP53BP1, TPD52L2, TPM3, TPM4, TPR,
TRIM28, TRRAP, TUBA1B, TUBA1C, TUBA3E, TUBB, TUBB4B, U2AF1, U2AF2, UBXN1, UFD1, UQCRC1, UQCRC2, VAT1, VIM, VRK1, WDR82, YWHAE, YWHAZ
